cellular response to cisplatin
Rattus norvegicus, Gene Ontology annotations

Any process that results in a change in state or activity of a cell (in terms of movement, secretion, enzyme production, gene expression, etc.) as a result of a cisplatin stimulus.

Identifier: GO:0072719
Parent terms: is a cellular response to chemical stimulus; is a response to cisplatin
Aspect: biological process
Evidence codes: IDA direct assay; IEP expression pattern; ISO sequence orthology; ISS sequence or structural similarity

Genes annotated directly (5):
- Ddx11 (DEAD/H-box helicase 11): involved in, ISO
- Hmox1 (heme oxygenase 1): acts upstream of or within, ISO
- Timeless (timeless circadian regulator): involved in, ISS; ISO
- Rad51 (RAD51 recombinase): involved in, IEP PMID:14755242
- Slc31a1 (solute carrier family 31 member 1): involved in, IDA PMID:23123662
